Gene set: positive regulation of vascular endothelial growth factor receptor signaling pathway
Species: Homo sapiens
Database: Harmonizome dataset GO Biological Process Annotations 2025
Description: Any process that activates or increases the frequency, rate or extent of vascular endothelial growth factor receptor signaling pathway activity. (Gene Ontology, GO_0030949)
Link: http://amigo.geneontology.org/amigo/term/GO:0030949
Set type: biological process
Association: gene-biological process associations from curated gene annotations
Measurement: association by literature curation

Genes (12):
ITGA5, ROBO1, IL1B, MT3, VTN, GRB10, PRKCB, PRKD2, ITGB3, VEGFB, HIF1A, MIA3
